immunodeficiency 9
Rattus norvegicus, Rat Genome Database disease ontology annotations

A T cell deficiency characterized by early onset of recurrent infections due to defective T-cell activation, ectodermal dysplasia, and congenital myopathy that has material basis in homozygous or compound heterozygous mutation in the ORAI1 gene, which encodes a subunit of the plasma membrane calcium channel CRAC, on chromosome 12q24.31.

Identifier: DOID:0111976
Synonyms: CID due to ORAI1 deficiency; combined immunodeficiency due to ORAI1 deficiency; IMD9; immune dysfunction with T-cell inactivation due to calcium entry defect 1
Parent terms: is a autosomal recessive disease; is a T cell deficiency; is a severe combined immunodeficiency
Evidence codes: ISO sequence orthology

Genes annotated directly (1):
- Orai1 (ORAI calcium release-activated calcium modulator 1): ISO from CTD; ISO from OMIM; ISO from ClinVar PMID:16582901
